creatine-phosphate biosynthesis
Homo sapiens, HumanCyc, ConsensusPathDB

Genes (5):
CKB, CKM, CKMT1A, CKMT1B, CKMT2
